negative regulation of gluconeogenesis
Nakaseomyces glabratus CBS 138, Gene Ontology annotations

Any process that stops, prevents, or reduces the frequency, rate or extent of gluconeogenesis.

Identifier: GO:0045721
Synonyms: down regulation of gluconeogenesis; down-regulation of gluconeogenesis; downregulation of gluconeogenesis
Parent terms: is a regulation of gluconeogenesis; is a negative regulation of biosynthetic process; is a negative regulation of carbohydrate metabolic process; is a negative regulation of small molecule metabolic process
Regulates: negatively regulates gluconeogenesis
Aspect: biological process
Evidence codes: IEA electronic annotation

Genes annotated directly (1):
- CAGL0G09020g: acts upstream of or within, IEA
